# Persistent truncus arteriosus

Organism: Homo sapiens
Source: Enrichr library Rare Diseases GeneRIF Gene Lists
Set type: genes associated with a disease
Resource: https://www.ncbi.nlm.nih.gov/gene/about-generif

Genes (15):
GATA4 GATA6 MTHFR NKX2-5 NKX2-6 NRP1 PITX2 PLXNA2 PRDM1 PRKD1 SEMA3A SEMA3C TBX1 TBX20 TFAP2B
